ZNF24 (zinc finger protein 24)
Homo sapiens, ChEA3 tissue library, all tissues

Content: genes co-expressed with the factor in samples of this tissue

Co-expressed genes (300):
MIB1, PANK3, HNRNPU, DDX17, MED13, SP3, NUFIP2, DHX9, ZNF664, TOP2B, NUP205, RANBP2, ARL5B, CNOT1, IPO7, SF3B1, AFF4, ZBTB37, TPR, EIF4B, TNPO1, OSBPL8, TNKS2, OPA1, DICER1,
POLR2B, DDX6, CKAP5, ZKSCAN8, RBM12, RPRD1A, ZNF207, CLCN3, TMPO, ZDBF2, FUBP1, FAR1, WDR36, PTAR1, MBTD1, RNF169, ABCE1, ZBED6, G3BP2, CEP350, XPO1, STRN, PCM1, YTHDC2, CBX5,
DENND11, ZNF507, CAND1, NUP153, ZC3H11A, SFPQ, HP1BP3, GABPA, SCAF8, BTBD1, NUP58, ZRANB2, BIRC6, SP1, BLTP1, ARHGAP19, HNRNPC, FAM199X, TAOK1, BTAF1, TASOR2, RLIM, PPP4R3B, HEATR1, NONO,
HLTF, SMARCA5, CCNT1, MED13L, ACBD3, TOMM20, PTPN11, KIF5B, NRAS, KDM3B, BCLAF1, DMXL1, PRKDC, USP24, LARP4, MYSM1, GNA13, U2SURP, NUDT21, MIER3, HNRNPA1, UBXN7, HNRNPK, MTPN, WAPL,
FEM1B, AHCTF1, DDX21, SLK, SPAG9, TRIP12, CHD6, NSD1, BRAF, XRCC5, LBR, TCF20, VPS13C, PPP4R3A, PRPF40A, ZNF146, HNRNPA2B1, TNKS, SMAD4, HERC1, HAPSTR1, PRKAR1A, EIF4G2, ZNF451, GTF2A1,
MAP3K4, IREB2, ICE1, PPM1A, PIKFYVE, JMJD1C, CEP295, TM9SF3, SNX13, EIF3A, KLHL24, UBA2, DCAF10, HNRNPA3, ERBIN, LRPPRC, RBM27, RIF1, ZFP91, HAUS6, PDS5A, PPP4R2, POGZ, HSPA13, SMAD5,
WDR26, MIA3, DDX3X, POLA1, ELF2, CD2AP, TLK2, TOPBP1, SMCHD1, RMND5A, PLEKHA8, ARPP19, SRSF1, CAPRIN1, WNK1, KIAA0232, RICTOR, BPNT2, ZBTB21, MAPK6, SERBP1, RBM26, ZMYM4, SPG11, RBM12B,
PJA2, XPOT, MANEA, SLC25A36, CAPN7, UHMK1, CMTR2, GTF2I, DHX15, PPP6R3, ATM, NR2C2, ARL5A, ZMYM2, PIK3C2A, DIP2B, CLTC, PRR14L, UBN2, FAM13B, UBR5, ASPM, SYNE2, TASOR, EPHA7,
CSNK2A1, PUM1, BTBD3, SPCS3, NHLRC2, RNMT, DCAF16, ZBTB33, MZT1, ANKRD17, CGGBP1, DIS3, MAP3K2, CHD1, PAXBP1, BDP1, BCOR, RALGAPB, PHC3, HS2ST1, FBXO5, CREB1, SCYL2, USP47, QKI,
CANX, HNRNPR, FXR1, NUCKS1, SMARCAD1, SEPTIN2, SACS, OGT, CSDE1, GTF3C4, HUWE1, PURB, KAT6A, CHD4, RALGAPA1, VHL, DEPDC1, MEX3C, KDM3A, KDM7A, XPO4, LNPEP, DYRK2, KRR1, FBXL3,
UBR3, MICU2, LMNB1, UBE3A, MACF1, ZFR, GRSF1, KIAA1143, BACH1, RAD21, DDI2, GPBP1L1, GTF2IP4, USP34, NEMP1, ZDHHC20, HACD3, APPL1, UBP1, SLC38A1, DHX40, CDKN1B, SART3, AP1G1, PHF6,
SENP1, TP53BP2, IPO5, YOD1, PHF20L1, STAG1, YME1L1, UBQLN1, CRKL, SECISBP2L, CHD8, NIN, CCNT2, AGTPBP1, SRSF10, PPM1L, GTF3C3, PIK3CA, ST13, EPRS1, NIPBL, HECTD1, LRP6, RHOBTB3, SMC1A
